# GO0005740 mitochondrial envelope

Organism: Mus musculus
Source: miEAA, miRWalk GO mature

microRNAs (8):
- mmu-miR-124-3p
- mmu-miR-758-3p
- mmu-miR-29b-3p
- mmu-miR-425-5p
- mmu-miR-30e-5p
- mmu-miR-221-3p
- mmu-miR-15a-5p
- mmu-miR-7b-5p
